Organism: Danio rerio
Source: Alliance of Genome Resources disease annotations
Evidence codes: IEA electronic annotation

Associated genes (1):
- rfwd3 (ring finger and WD repeat domain 3): implicated via orthology, IEA based on RFWD3 (Hsa)

Disease: Fanconi anemia complementation group W
A Fanconi anemia that has material basis in compound heterozygous mutation in the RFWD3 gene on chromosome 16q23.
Identifier: DOID:0060978
Synonyms: FANCW; RFWD3-RELATED CONDITION
Parent terms: is a autosomal recessive disease; is a Fanconi anemia
